2-PHENYLPHENOL
Homo sapiens, DGIdb

Targets (5):
- RXRA (retinoid X receptor alpha): DTC
- PPARG (peroxisome proliferator activated receptor gamma): DTC
- HSD17B10 (hydroxysteroid 17-beta dehydrogenase 10): DTC
- ALDH1A1 (aldehyde dehydrogenase 1 family member A1): DTC
- NFE2L2 (NFE2 like bZIP transcription factor 2): DTC
